# Transaldolase Deficiency

Organism: Mus musculus
Source: SMPDB, Enrichment Map gene sets
Note: members projected from human orthologs

Genes (15):
Taldo1 Rpe Pgm1 Prps1l1 Fbp1 Dera Rpia Pgls G6pdx Gpi1 Pfkl Tkt Aldoa Rbks Pgd

Identifier: SMP0000520
